Organism: Canis lupus familiaris
Source: Gene Ontology annotations
Aspect: molecular function
Evidence codes: IBA biological aspect of ancestor; IEA electronic annotation

Genes annotated directly: enables, IBA (11):
TRAF5, A0A8I3RRG9, CARD11, DOK1, DOK5, CARD14, TRAF4, DOK3, SOCS6, SOCS7, HAX1

Genes annotated directly: enables, IEA (31):
- AXIN1 (axin 1)
- BCL10
- CAPRIN1 (cell cycle associated protein 1)
- FADD (Fas associated via death domain)
- GAB2 (GRB2 associated binding protein 2)
- HCLS1 (hematopoietic cell-specific Lyn substrate 1)
- IKBKG (inhibitor of nuclear factor kappa B kinase regulatory subunit gamma)
- IRAK1 (interleukin 1 receptor associated kinase 1)
- IRAK1BP1 (interleukin 1 receptor associated kinase 1 binding protein 1)
- IRAK2 (interleukin 1 receptor associated kinase 2)
- IRS1 (insulin receptor substrate 1)
- IRS2 (insulin receptor substrate 2)
- KHDRBS1 (KH RNA binding domain containing, signal transduction associated 1)
- LDLRAP1
- MAVS
- MROH2B (maestro heat like repeat family member 2B)
- MYD88
- NF2 (NF2, moesin-ezrin-radixin like (MERLIN) tumor suppressor)
- NLRP1 (NLR family pyrin domain containing 1)
- NLRP6 (NLR family pyrin domain containing 6)
- SARM1 (sterile alpha and TIR motif containing 1)
- SH2B1
- SH2B2
- SH2B3
- STAP1
- STAP2
- STAT3 (signal transducer and activator of transcription 3)
- TAX1BP1 (Tax1 binding protein 1)
- TRADD (TNFRSF1A associated via death domain)
- WDR59 (WD repeat domain 59)
- WWC1 (WW and C2 domain containing 1)

Genes annotated directly: enables, IBA; IEA (13):
SLA2, CRKL, NCK2, GAB1, TRAF2, ABI3, CARD9, TICAM1, ABI1, A0A8I3NGQ0, NCK1, ABI2, TICAM2

Further genes annotated to more specific terms (31):
- GNB1 (G protein subunit beta 1)
- MAPK8IP1 (mitogen-activated protein kinase 8 interacting protein 1)
- MAPK8IP2 (mitogen-activated protein kinase 8 interacting protein 2)
- SPATA2 (spermatogenesis associated 2)
- GNB3 (G protein subunit beta 3)
- CD19 (CD19 molecule)
- LAT (linker for activation of T cells)
- MAP2K1 (mitogen-activated protein kinase kinase 1)
- SHANK3 (SH3 and multiple ankyrin repeat domains 3)
- IQGAP1 (IQ motif containing GTPase activating protein 1)
- IFNAR1 (interferon alpha and beta receptor subunit 1)
- NUP62 (nucleoporin 62)
- SHB
- LRRK2 (leucine rich repeat kinase 2)
- AKAP13 (A-kinase anchoring protein 13)
- SHANK1 (SH3 and multiple ankyrin repeat domains 1)
- KSR1 (kinase suppressor of ras 1)
- FRS3 (fibroblast growth factor receptor substrate 3)
- SHANK2 (SH3 and multiple ankyrin repeat domains 2)
- MAPK8IP3 (mitogen-activated protein kinase 8 interacting protein 3)
- CDH5 (cadherin 5)
- MAGI2 (membrane associated guanylate kinase, WW and PDZ domain containing 2)
- FRS2 (fibroblast growth factor receptor substrate 2)
- MAP2K2 (mitogen-activated protein kinase kinase 2)
- GNB4 (G protein subunit beta 4)
- GRB10 (growth factor receptor bound protein 10)
- KSR2 (kinase suppressor of ras 2)
- DOK2 (docking protein 2)
- IRS4 (insulin receptor substrate 4)
- SPAG9 (sperm associated antigen 9)
- GNB2 (G protein subunit beta 2)

GO term: signaling adaptor activity
The binding activity of a molecule that brings together two or more molecules in a signaling pathway, permitting those molecules to function in a coordinated way. Adaptor molecules themselves do not have catalytic activity.
Identifier: GO:0035591
Synonyms: signaling protein recruiting activity; signalling adaptor activity
Parent terms: is a protein-macromolecule adaptor activity
Child terms with annotated genes: MAP kinase scaffold activity (10); JAK pathway signal transduction adaptor activity (1); signaling receptor complex adaptor activity (31)
